chr10 31340334 31341193
Sus scrofa, miEAA, miRBase Cluster precursor

microRNAs (3):
ssc-mir-23b, ssc-mir-24-2, ssc-mir-27b
